# DGKH

Organism: Homo sapiens
Source: Harmonizome dataset Pathway Commons Protein-Protein Interactions
Set type: interacting protein
Association: protein-protein associations from low-throughput or high-throughput protein-protein interaction data
Measurement: association by data aggregation

diacylglycerol kinase, eta. This gene encodes a member of the diacylglycerol kinase (DGK) enzyme family. Members of this family are involved in regulating intracellular concentrations of diacylglycerol and phosphatidic acid. Variation in this gene has been associated with bipolar disorder. Alternatively spliced transcript variants have been identified. [provided by RefSeq, Jul 2014] (NCBI Entrez Gene Database, 160851)

Genes (122):
- SNRPD1 (small nuclear ribonucleoprotein D1 polypeptide)
- TUBA3C (tubulin alpha 3c)
- RPS8 (ribosomal protein S8)
- PPP2R1A (protein phosphatase 2 scaffold subunit Aalpha)
- HSPA8 (heat shock protein family A (Hsp70) member 8)
- H4C6 (H4 clustered histone 6)
- EIF4B (eukaryotic translation initiation factor 4B)
- CLTC (clathrin heavy chain)
- KTN1 (kinectin 1)
- CLTA (clathrin light chain A)
- DNAH3 (dynein axonemal heavy chain 3)
- TMOD3 (tropomodulin 3)
- FLNA (filamin A)
- TMPO (thymopoietin)
- DGKZ (diacylglycerol kinase zeta)
- ARRB2 (arrestin beta 2)
- TUBA4A (tubulin alpha 4a)
- ANXA2 (annexin A2)
- HDLBP (high density lipoprotein binding protein)
- SCYL2 (SCY1 like pseudokinase 2)
- ARRB1 (arrestin beta 1)
- TRAF5 (TNF receptor associated factor 5)
- PRMT5 (protein arginine methyltransferase 5)
- CSN2 (casein beta)
- YES1 (YES proto-oncogene 1, Src family tyrosine kinase)
- WDR77 (WD repeat domain 77)
- PPIA (peptidylprolyl isomerase A)
- SF3B2 (splicing factor 3b subunit 2)
- UBB (ubiquitin B)
- NRF1 (nuclear respiratory factor 1)
- PIK3R2 (phosphoinositide-3-kinase regulatory subunit 2)
- RPL6 (ribosomal protein L6)
- RPS2 (ribosomal protein S2)
- POTEKP (POTE ankyrin domain family member K, pseudogene)
- NUCLEOLIN (nucleolin multifunctional protein)
- TCOF1 (treacle ribosome biogenesis factor 1)
- STK38 (serine/threonine kinase 38)
- KIF2C (kinesin family member 2C)
- DGKD (diacylglycerol kinase delta)
- PLA1A (phospholipase A1 member A)
- HNRNPH1 (heterogeneous nuclear ribonucleoprotein H1)
- NOLC1 (nucleolar and coiled-body phosphoprotein 1)
- NPM1 (nucleophosmin 1)
- HSPA7 (heat shock protein family A (Hsp70) member 7 (pseudogene))
- CFL1 (cofilin 1)
- RPL3 (ribosomal protein L3)
- H2AC13 (H2A clustered histone 13)
- ZYX (zyxin)
- USP24 (ubiquitin specific peptidase 24)
- KCTD3 (potassium channel tetramerization domain containing 3)
- THRAP3 (thyroid hormone receptor associated protein 3)
- H1-10 (H1.10 linker histone)
- ROCK1 (Rho associated coiled-coil containing protein kinase 1)
- YWHAB (tyrosine 3-monooxygenase/tryptophan 5-monooxygenase activation protein beta)
- KIF3A (kinesin family member 3A)
- UBA52 (ubiquitin A-52 residue ribosomal protein fusion product 1)
- HNRNPU (heterogeneous nuclear ribonucleoprotein U)
- H1-2 (H1.2 linker histone, cluster member)
- POLR1E (RNA polymerase I subunit E)
- RBM10 (RNA binding motif protein 10)
- ACACA (acetyl-CoA carboxylase alpha)
- CALM1 (calmodulin 1)
- TTN (titin)
- VIM (vimentin)
- YWHAG (tyrosine 3-monooxygenase/tryptophan 5-monooxygenase activation protein gamma)
- XRCC5 (X-ray repair cross complementing 5)
- TUBA1C (tubulin alpha 1c)
- ARPC5 (actin related protein 2/3 complex subunit 5)
- SPIN1 (spindlin 1)
- ACTA1 (actin alpha 1, skeletal muscle)
- FASN (fatty acid synthase)
- RPL22 (ribosomal protein L22)
- GSN (gelsolin)
- H2BC17 (H2B clustered histone 17)
- APLP1 (amyloid beta precursor like protein 1)
- ZRANB2 (zinc finger RANBP2-type containing 2)
- PKM (pyruvate kinase M1/2)
- NDUFS1 (NADH:ubiquinone oxidoreductase core subunit S1)
- DGKE (diacylglycerol kinase epsilon)
- ARR3 (arrestin 3)
- CALD1 (caldesmon 1)
- PIK3C2A (phosphatidylinositol-4-phosphate 3-kinase catalytic subunit type 2 alpha)
- ACTBL2 (actin beta like 2)
- ACTB (actin beta)
- PTCH2 (patched 2)
- NOP10 (NOP10 ribonucleoprotein)
- MYO1C (myosin IC)
- ARHGAP32 (Rho GTPase activating protein 32)
- RGS3 (regulator of G protein signaling 3)
- MAP3K1 (mitogen-activated protein kinase kinase kinase 1)
- BACH2 (BACH transcriptional regulator 2)
- H2AX (H2A.X variant histone)
- POLR1G (RNA polymerase I subunit G)
- LIMA1 (LIM domain and actin binding 1)
- INA (internexin neuronal intermediate filament protein alpha)
- POLR1C (RNA polymerase I and III subunit C)
- DMD (dystrophin)
- CTTN (cortactin)
- RPL7A (ribosomal protein L7a)
- EIF3I (eukaryotic translation initiation factor 3 subunit I)
- STXBP5 (syntaxin binding protein 5)
- MPRIP (myosin phosphatase Rho interacting protein)
- STK38L (serine/threonine kinase 38 like)
- HNRNPA1 (heterogeneous nuclear ribonucleoprotein A1)
- HSPA9 (heat shock protein family A (Hsp70) member 9)
- MYH9 (myosin heavy chain 9)
- DHRS2 (dehydrogenase/reductase 2)
- CPNE8 (copine 8)
- PPM1B (protein phosphatase, Mg2+/Mn2+ dependent 1B)
- DPY30 (dpy-30 histone methyltransferase complex regulatory subunit)
- S100A9 (S100 calcium binding protein A9)
- SAG (S-antigen visual arrestin)
- G3BP1 (G3BP stress granule assembly factor 1)
- POLR1A (RNA polymerase I subunit A)
- TUBB (tubulin beta class I)
- POLR2E (RNA polymerase II, I and III subunit E)
- MYL6 (myosin light chain 6)
- PPM1A (protein phosphatase, Mg2+/Mn2+ dependent 1A)
- DGKG (diacylglycerol kinase gamma)
- HSPA5 (heat shock protein family A (Hsp70) member 5)
- EEF1A2 (eukaryotic translation elongation factor 1 alpha 2)
- HSPA1B (heat shock protein family A (Hsp70) member 1B)

Link: http://www.ncbi.nlm.nih.gov/gene/160851
